Organism: Drosophila melanogaster
Source: FlyEnrichr library GO Cellular Component 2018
Set type: genes annotated to a Gene Ontology cellular component

Genes (30):
U4-U6-60K SNRPG CG4849 Prp8 SmE wcd SmD2 pps SmD3 CG12320 Brr2 CG31922 CG4291 snRNP-U1-C CG9344 Prp6 SmD1 SmB hoip snf CG10418 SmF Lsm11 CG17764 CG2021
Fib Sf3b3 U2A Dim1 obe

Gene set: small nuclear ribonucleoprotein complex (GO:0030532)
